# lysosomal membrane (GO:0005765)

Organism: Caenorhabditis elegans
Source: WormEnrichr library GO Cellular Component 2018
Set type: genes annotated to a Gene Ontology cellular component

Genes (20):
arl-8, clh-6, ctns-1, cup-5, depd-5, exl-1, gop-1, haf-4, haf-9, hop-1, hrg-1, imp-1, imp-2, imp-3, laat-1, lmp-1, sel-12, T01H3.2, vps-16, vps-39
